Organism: Homo sapiens
Source: Harmonizome dataset GO Biological Process Annotations 2015
Set type: biological process

Genes (13):
ARF1, ARFGAP1, COPE, TMED9, COPZ1, COPB2, COPB1, TMED10, TMED2, COPG1, COPA, ARCN1, GBF1

Gene list: copi coating of golgi vesicle
The addition of COPI proteins and adaptor proteins to Golgi membranes during the formation of transport vesicles, forming a vesicle coat. (Gene Ontology, GO_0048205)
Link: http://amigo.geneontology.org/amigo/term/GO:0048205
